Organism: Drosophila melanogaster
Source: FlyEnrichr library GO Biological Process GeneRIF
Set type: genes linked to the term through PubMed papers that mention both

Genes (15):
Jarid2, gro, G9a, OSCP1, tkv, Six4, Egfr, ey, Tl, dpp, Graf, N, Cul2, dap, rho

Gene set: epidermal cell differentiation (GO:0009913)
